# DMRT2 human tf ARCHS4 coexpression

Organism: Homo sapiens
Source: Enrichr library ARCHS4 TFs Coexp
Set type: genes whose expression correlates most with the named gene across public RNA-seq samples
Resource: http://amp.pharm.mssm.edu/archs4

Genes (299):
ABLIM3, AC000081.2, AC008850.3, AC138744.2, ACO2, ACTA1, ACTN2, ACTN3, ADPRHL1, ADSS1, AGL, AIF1L, AK1, ALDH3A1, ALDH4A1, ALPK3, ALS2CL, AMPD1, ANKRD2, ANKRD23, APOBEC2, AQP2, AQP7, ARPP21, ART1,
ART3, ASB10, ASB12, ASB2, ATP2A1, ATP2A2, ATP6V0A4, ATP6V1B1, BIN1, C10orf71, C1QL2, CA3, CACNA1S, CACNB1, CACNG1, CACNG6, CADM4, CAND2, CAP2, CAPN3, CASQ1, CAV3, CDH16, CHRNA10, CIMIP2B,
CKM, CKMT2, CLCN1, CLCNKA, CLCNKB, CLIC5, COQ8A, CORO6, COX6A1P3, COX6A2, COX7A1, CSRP3, CTD-2301A4.1, CTXN3, CUBN, CUEDC1, CYS1, DCAF6, DDIT4L, DES, DHRS7C, DLST, DUSP13B, DUSP26, DUSP29,
DVL1, EGF, ENO3, ESRRA, FABP3, FABP7, FBP2, FBXO40, FHL1, FHL3, FITM1, FLRT3, FOXI1, FXYD1, FYCO1, GAMT, GOT1, GPD1, GPD1L, GPIHBP1, GYS1, HHATL, HJV, HNRNPA1P32, HOXC10,
HOXD8, HRC, HSD11B2, HSPB2-C11orf52, HSPB6, HSPB7, HSPB8, HSPD1P8, IDI2, ITGA7, ITIH6, JPH1, JPH2, KBTBD13, KCNJ1, KCNJ12, KCNJ16, KCNS3, KIF1C, KL, KLHL38, KLHL40, KLHL41, LBX1, LDB3,
LDHD, LMOD2, LRRC14B, LRRC20, LRRC39, MACROD1, MB, MFN2, MIOX, MIR9-1HG, MRPL37P1, MRPL3P1, MSS51, MT-ND3, MTND4P35, MUSTN1, MYADML2, MYBPC1, MYBPC2, MYF6, MYH2, MYH7, MYL1, MYL11, MYL2,
MYL3, MYLK2, MYO18B, MYOD1, MYOM1, MYOM2, MYOM3, MYOT, MYOZ1, MYOZ3, MYPN, NAT8, NF1P10, NFE2L1, NMRK2, NNT, NPHS1, NPHS2, NRAP, NT5C1A, OBSCN, OGDH, OGDHL, OLIG2, OTOR,
PACSIN3, PADI2, PALMD, PDK2, PDLIM3, PEBP4, PERM1, PFKFB1, PFKM, PGAM2, PGM1, PHKA1, PIF1, PKHD1, PLPP7, POPDC3, PPDPFL, PPP1R1A, PPP1R3A, PPP1R3C, PRKACA, PRKAG3, PROB1, PTH1R, PTP4A3,
PYGM, RAB11FIP3, RAPGEF3, RBM17P2, RBM17P3, RBM24, RBMY2FP, RBP5, RP11-195B21.3, RP11-259P15.4, RP11-451G4.2, RP11-537I16.2, RP11-640M9.4, RP11-73E6.2, RP11-766F14.2, RPL3L, RPL7P3, RRAD, RTN2, RYR1, S100A1, SATL1, SCN4A, SEMA6C, SGCA,
SGCG, SH3BGR, SHISA4, SIX1, SLC12A1, SLC12A3, SLC13A3, SLC17A1, SLC22A2, SLC22A6, SLC22A8, SLC25A4, SLC34A1, SLC4A9, SLC5A12, SLC6A13, SLN, SMCO1, SMPX, SMTNL1, SMTNL2, SMYD1, SNTA1, SNTN, SOX10,
SPACDR, SPEG, SPESP1, SPRY4, SRL, ST8SIA5, STAC3, STBD1, STON1-GTF2A1L, STYXL2, SVIL, SYNM, SYNPO, SYNPO2L, SYPL2, TACC2, TCAP, TCEA3, THSD7A, TIMP4, TMEM174, TMEM38A, TMEM52, TMEM72, TMOD4,
TNNC1, TNNC2, TNNI1, TNNI2, TNNT1, TNNT3, TNS2, TPM2, TRDN, TRIM54, TRIM63, TRIM7, TRPV4, TXLNB, UCP3, UMOD, UNC45B, UNC79, USP13, VGLL2, WSCD1, YBX3, YIPF7, ZCCHC24
